Erythroid Progenitors 3 Paul Et Al. 2015
Homo sapiens, Enrichr library MAGNET 2023

Set type: genes differentially expressed in disease samples or models against controls
Resource: https://magnet-winterlab.herokuapp.com/

Genes (90):
ACSL5, ADAMTS3, AHCTF1, AKAP8L, APLP2, ARHGEF25, ARVCF, ASNS, ATIC, ATP1B2, BCL11A, BMS1, CACHD1, CBX5, CDR2, CLPP, DDX21, DNAJA3, DYRK3, EIF3D, EIF4B, EIF4E2, EIF4G2, EIF5, EPDR1,
EPHX2, EPRS1, FBXO10, FKBP4, FRAT1, GEMIN5, GGA2, GJA1, GSPT1, HDGF, HNRNPAB, HSPH1, HTRA2, IARS1, IARS2, IGSF3, IKZF1, KHSRP, KLF9, LARP1B, LONP1, MBNL1, MCPH1, MRTO4, MYH10,
NFIA, NOL9, NOP14, NOP58, NSUN2, NUP160, NUP93, PCF11, PHOSPHO1, PICALM, POLDIP2, POLR1A, PPAT, PPP2R1B, PPP6R2, PRPF3, PSEN2, PTPN13, PWP2, RANBP2, RBM25, RBM43, RCOR1, SDHD, SLC16A1,
SLC25A21, SORBS1, SPIRE1, TCERG1, TIMELESS, TLK1, TOMM70, UBQLN1, UBTF, UQCRC2, USP24, USP36, VCL, WDR4, XRCC5
